DGIdb Drug Targets 2026
Organism: Homo sapiens
Source: Harmonizome
Sets of proteins targeted by drugs by data aggregation

AR (FURFURAL)
ADRB1, KDM4E, CYP2D6, CYP2C9, CYP1A2, CYP3A4 (AJMALICINE)
C5AR1 (CHIPS)
GPR183, NPC1, RORC (25-HYDROXYCHOLESTEROL; A 25-hydroxy steroid that has formula C27H46O2. (Chemical Entities of Biological Interest Ontology, CHEBI_42977))
C5AR1 (PMX205)
ALB, TAS2R39 (EPIGALLOCATECHIN)
AR (METCONAZOLE)
APLNR (MM54)
ACVR1B, TGFBR1, ACVR1 (BMS-986260)
ABCB1 (PURGIN II)
SIRT1 (SIRT1 ACTIVATOR 3)
PDCD1, KIT, BRAF (SPARTALIZUMAB)
ABCB1, GMNN (METOCHALCONE)
CXCR1, CXCR2 (CXCL6; chemokine (C-X-C motif) ligand 6.  (NCBI Entrez Gene Database, 6372))
BDKRB2 (FR173657)
BTK (FENEBRUTINIB)
ADRB1 (XAMOTEROL)
ADORA1, ADORA2B, ADORA3, ADORA2A (FK-453)
BACE1 (ELENBECESTAT)
BRSK2, CHEK1, BRSK1 (CCT244747)
C3AR1 (SQ007-5)
BTK (SOFNOBRUTINIB)
AQP4, CD19 (INEBILIZUMAB)
ADORA2B, CYP1A2 (ALLOXAZINE; A benzo[g]pteridine-2,4-dione that has formula C10H6N4O2. (Chemical Entities of Biological Interest Ontology, CHEBI_37325))
EYA2, AHR, BRCA1, NFE2L2 (DIMETHYL YELLOW)
PRKDC, ATR, ATM, PIK3CB (BAY-8400)
BDKRB2, BDKRB1 (JMV1431)
ARAF, BRAF, NRAS, EGFR (LIFIRAFENIB)
CLCN3 (BUFALIN; A 14beta-hydroxy steroid that is bufan-20,22-dienolide having hydroxy substituents at the 5beta- and 14beta-positions. It has been isolated from the skin of the toad Bufo bufo. (Chemical Entities of Biological Interest Ontology, CHEBI_517248))
MAOA, ACHE (LADOSTIGIL)
